response to inactivity
Rattus norvegicus, Gene Ontology annotations

Any process that results in a change in state or activity of a cell or an organism (in terms of movement, secretion, enzyme production, gene expression, etc.) as a result of an inactivity stimulus.

Identifier: GO:0014854
Parent terms: is a response to stimulus
Child terms with annotated genes: response to muscle inactivity (16)
Aspect: biological process
Evidence codes: IEP expression pattern

Genes annotated directly (6):
- Cat (catalase): involved in, IEP PMID:15638087
- Drd2 (dopamine receptor D2): involved in, IEP PMID:17511973
- F2 (coagulation factor II, thrombin): involved in, IEP PMID:16078333
- Il10 (interleukin 10): involved in, IEP PMID:17033197
- Mmp1 (matrix metallopeptidase 1): involved in, IEP PMID:20826544
- Nr3c1 (nuclear receptor subfamily 3, group C, member 1): involved in, IEP PMID:22036623

Further genes annotated to more specific terms (16):
- Actn3 (actinin alpha 3)
- Casq1 (calsequestrin 1)
- Dag1 (dystroglycan 1)
- Dmd (dystrophin)
- Fbxo32 (F-box protein 32)
- Hdac4 (histone deacetylase 4)
- Mtmr4 (myotubularin related protein 4)
- Myog (myogenin)
- Nedd4 (NEDD4 E3 ubiquitin protein ligase)
- Pik3ca (phosphatidylinositol-4,5-bisphosphate 3-kinase, catalytic subunit alpha)
- Pkm (pyruvate kinase M1/2)
- Runx1 (RUNX family transcription factor 1)
- Scn5a (sodium voltage-gated channel alpha subunit 5)
- Sgca (sarcoglycan, alpha)
- Trim63 (tripartite motif containing 63)
- Utrn (utrophin)
